MP_ABSENT_VESTIBULAR_SACCULE
Mus musculus, MSigDB 2026.2.Mm, Mammalian Phenotype Ontology

absence of the smaller of the two sacs in the vestibule

Exact source: MP:0004315

Members (7):
Eya1, Gata3, Gbx2, Hoxa1, Lmx1a, Pax2, Shh
